Organism: Caenorhabditis elegans
Source: Alliance of Genome Resources disease annotations
Evidence codes: IEA electronic annotation

Associated genes (1):
- gsnl-1 (Gelsolin-like protein 1): implicated via orthology, IEA based on GSN (Hsa)

Disease: Finnish type amyloidosis
An amyloidosis that is characterized by abnormal deposits of amyloid protein that mainly affect the eyes, nerves and skin and has material basis in mutations in the gelsolin gene (GSN), and has symptom corneal lattice dystrophy, has symptom bilateral facial paralysis, has symptom cutis laxa.
Identifier: DOID:0050637
Synonyms: AGel amyloidosis; amyloid cranial neuropathy with lattice corneal dystrophy; amyloidosis 5; amyloidosis due to mutant gelsolin; amyloidosis V; cerebral amyloid angiopathy, GSN-related
Parent terms: is a primary cutaneous amyloidosis; is a lattice corneal dystrophy
